Stem cells, Gland
Mus musculus, singleCellBase

Subtypes: Procr stem cells
Papers: Differentiation dynamics of mammary epithelial cells revealed by single-cell RNA sequencing | AP-2gamma Is Required for Maintenance of Multipotent Mammary Stem Cells
Tissue: Gland

Markers, PMID 29225342 (4):
Procr, Zeb2, Lgfbp4, Gng11

Markers, PMID 33382976 (4):
Gng11 Zeb2 Procr Cdh5
